Connective Tissue Diseases
Homo sapiens, DisGeNET, all sources

UMLS: C0009782
Class: Disease or Syndrome

Score 0.3 or more (13):
- NOTCH1 (notch receptor 1)
- COL9A2 (collagen type IX alpha 2 chain)
- PKD1 (polycystin 1, transient receptor potential channel interacting)
- PRDM5 (PR/SET domain 5)
- ACVR1 (activin A receptor type 1)
- COL9A3 (collagen type IX alpha 3 chain)
- COL11A2 (collagen type XI alpha 2 chain)
- PKD2 (polycystin 2, transient receptor potential cation channel)
- TPSAB1 (tryptase alpha/beta 1)
- PIEZO2 (piezo type mechanosensitive ion channel component 2)
- ZNF469 (zinc finger protein 469)
- SLC39A13 (solute carrier family 39 member 13)
- FLCN (folliculin)

Score 0.1 to 0.3 (9):
FBN1, TGFBR2, COL5A1, ACTA2, COL2A1, COL5A2, COL11A1, SMAD3, STAMBPL1

Score below 0.1, mostly text-mined (166):
COL3A1 TRIM21 TGFBR1 COL1A2 MS4A1 ELN PAH SNRNP70 TNXB PSIP1 KRT20 RNPC3 B3GALT6 COL1A1 COX8A CRP CSF3 CYP3A5 DCN FBN2 FN1 HLA-DRB1 LOX MUC1 PDCD1
PLOD2 TGFB1 TGFB2 TNF MMRN1 PTPN22 FOXP3 COPD ACVRL1 ADM ADRB3 AEBP1 ALB ABCC6 ATP7A BMPR2 SERPING1 CAST CASP1 CASP5 SERPINH1 CBS CD22 CD34 CDH11
CDKN2A CEBPB CHD4 ABCC2 COL8A2 CYP3A4 ACE F8 EFEMP1 FLNA GLB1 HLA-A HLA-B HP HPRT1 IL6 CXCL8 IL10 IL13 IL17A JAK2 LEP LUM MBP MFAP1
MMP1 MPO NOS3 P4HA1 PARN PCYT1A ABCB1 PLOD1 PPARG MAPK8 PVR ALDH18A1 RARRES2 RIEG2 RPL17 S100A9 S100A12 SAFB SCP2 CX3CL1 SNCA SPR SRY SSB STAT3
STAT4 ADAM17 MAP3K7 TERC TERT TP53 SCGB1A1 VDAC1 VWF WNT9A WNT9B DHX16 RTCA PLOD3 DDX21 ADIPOQ ROCK2 ADAMTS2 SPATA2 DDX46 CDK2AP2 CRTAP SUB1 POP1 BTG3
KERA ADAMTS13 RPP14 EMILIN1 POLR3A B4GALT7 TAB2 TSSK2 LAMTOR2 DCPS IL19 SF3B6 RTEL1 RIN2 FKBP14 DDX19A RETN SLURP1 SEMA6A KLHL1 LSM2 FKBP10 TNMD IFIH1 SLC2A11
SLC2A10 ADAMTS10 BPIFB1 RBM45 HT MIR200C PLF WG MUC5B PSS C1R SYCE1L RPL17-C18orf32 LOC102724560 CERNA3 H3P8
